Organism: Homo sapiens
Source: Harmonizome dataset GO Biological Process Annotations 2015
Set type: biological process

Genes (169):
ABL1, ADAM15, ADM, AGT, AGTR2, ALKBH1, APOA5, APOD, APP, ARIH2, ASPM, AURKA, BCL2, BDNF, BIN3, BMP4, BMPR1A, BNC2, CADM1, CAMK2D, CCL11, CCNB1, CDK5, CDKL3, CFLAR,
CHRNA1, CHRND, CHST11, COBL, CPQ, CSF1, CYFIP1, CYP19A1, DCLK1, DCX, DDR2, DMBX1, DVL1, EIF4H, EMX1, ENO3, EPB41L5, ERBB4, ESR1, EVC, EYS, FGF1, FGF10, FGFR2, FGFR3,
FOXO3, GAP43, GAS1, GATA3, GATA4, GATM, GDF9, GJA1, GLI2, GLI3, GNAS, GPR149, GPX1, GSN, HNF1B, HOXA11, HOXD11, HOXD13, IGF1, IGFBP1, IGFBP5, IQGAP1, ITGB1, KDF1, KIF26B,
KLK6, KMT2D, LAMB2, LARGE1, LHX1, LHX2, LRP4, LRP6, MAP1B, MAP2K4, MAPT, MED12, MESP1, MEX3C, MSTN, MSX2, MTPN, MYF6, MYOCD, NBN, NCOA3, NDEL1, NDN, NINJ1, NINJ2,
NIPBL, NLGN3, NOTCH1, NRP1, NRP2, OSTN, PAX7, PLAC1, PLAG1, PLG, POU4F2, POU4F3, PPP3CB, PRKCZ, PRLR, PRMT2, PSAP, PTEN, PTHLH, PTK7, PYGO2, RAPH1, RARG, RDH10, ROBO1,
S1PR1, SALL1, SEMA3A, SEMA3F, SEMA7A, SHBG, SHH, SLC12A2, SLC9A6, SLIT1, SLIT2, SLIT3, SMAD2, SMAD3, SMAD4, SMARCA4, SMO, SOX10, SOX15, SOX2, SOX9, SPRY1, SPRY2, SRF, STRA6,
TBCE, TBX2, TEC, TGFB1, TGFBR2, TM4SF4, TMTC3, TNC, TYMS, UBE3A, UBTFL1, ULK1, ULK2, USP9X, VCL, WNT3A, WNT7B, ZMIZ1, ZNF830

Set: developmental growth
The increase in size or mass of an entire organism, a part of an organism or a cell, where the increase in size or mass has the specific outcome of the progression of the organism over time from one condition to another. (Gene Ontology, GO_0048589)
Link: http://amigo.geneontology.org/amigo/term/GO:0048589
